Organism: Escherichia coli K-12
Source: Gene Ontology annotations
Aspect: biological process
Evidence codes: NAS non-traceable author statement

Genes annotated directly (4):
- yjfF (galactofuranose ABC transporter putative membrane subunit YjtF): involved in, NAS PMID:19744923
- ytfQ (galactofuranose ABC transporter periplasmic binding protein): involved in, NAS PMID:19744923
- ytfR (galactofuranose ABC transporter putative ATP binding subunit): involved in, NAS PMID:19744923
- ytfT (galactofuranose ABC transporter putative membrane subunit YtfT): involved in, NAS PMID:19744923

Complexes and other annotated entities (1):
- Galactofuranose ABC transporter complex: involved in, NAS PMID:19744923

Further genes annotated to more specific terms (12):
fruA fruB frvA frvB frwB frwC frwD manX manY manZ ptsA ptsG

GO term: hexose import across plasma membrane
The directed movement of hexose from outside of a cell, across the plasma membrane and into the cytosol.
Identifier: GO:0140271
Parent terms: is a hexose transmembrane transport; is a carbohydrate import across plasma membrane
Child terms with annotated genes: D-glucose import across plasma membrane (4); fructose import across plasma membrane (11)
